hemochromatosis type 1
Xenopus laevis, Alliance of Genome Resources disease annotations

A hemochromatosis that has material basis in homozygous or compound heterozygous mutation in the HFE gene on chromosome 6p22.

Identifier: DOID:0111029
Synonyms: hereditary hemochromatosis type 1; HFE1; HFE-RELATED CONDITION; symptomatic form of classic hemochromatosis; symptomatic form of hemochromatosis type 1; symptomatic form of HFE-related hereditary hemochromatosis
Parent terms: is a hemochromatosis
Evidence codes: IEA electronic annotation

Associated genes (2):
- bmp2.L (bone morphogenetic protein 2 L homeolog): implicated via orthology, IEA based on BMP2 (Hsa)
- bmp2.S (bone morphogenetic protein 2 S homeolog): implicated via orthology, IEA based on BMP2 (Hsa)
